GO term: cohesin unloader activity
Species: Macaca mulatta
Database: Gene Ontology annotations
Description: Facilitating a conformational change to unload a cohesin complex from sister chromatids.
Identifier: GO:0140670
Synonyms: cohesin unloading activity
Parent terms: is a catalytic activity, acting on DNA
Aspect: molecular function
Evidence codes: IBA biological aspect of ancestor

Genes annotated directly (2):
- PDS5A (PDS5 cohesin associated factor A): enables, IBA
- PDS5B (PDS5 cohesin associated factor B): enables, IBA
